Organism: Caenorhabditis elegans
Source: WormEnrichr library Phenotype AutoRIF Predicted zscore
Set type: genes predicted for the term from their co-expression with genes already linked to it

Genes (200):
aat-3, afd-1, alr-1, anoh-2, apa-2, arrd-4, B0198.3, B0228.6, baz-2, bet-2, bug-1, C06B8.7, C52B9.8, cam-1, cbp-1, cdc-25.2, cdh-1, cdh-3, cdh-4, ced-11, ceh-20, ceh-44, cfi-1, chd-3, chd-7,
che-3, citk-1, clec-78, cls-3, cnt-2, coh-1, col-99, cpna-5, crb-1, daf-1, daf-19, daf-3, ddr-1, ddr-2, dep-1, dgk-1, din-1, dip-2, dlg-1, dpy-21, dpy-22, dpy-27, dys-1, ebax-1, efn-4,
egl-27, egl-46, elks-1, epg-7, eya-1, F10E7.9, F28E10.1, F46H5.4, F47G4.4, F53B3.5, F54C8.6, fbxc-51, fmi-1, fmil-1, gck-4, gei-4, gei-8, gex-2, gid-7, gogo-1, grdn-1, grk-1, H11E01.3, hmp-1, hmr-1,
hrpr-1, hst-3.2, igcm-1, igcm-2, igcm-3, inso-1, inx-3, jac-1, jmjd-3.1, jnk-1, K09F5.6, K10C3.4, lad-2, lam-1, lam-2, lam-3, ldb-1, let-418, let-526, let-711, lgl-1, lin-17, lin-59, lrch-1, lrk-1,
lron-11, lrp-2, mab-20, madd-2, magi-1, max-1, mep-1, mig-10, mig-38, miz-1, mrck-1, mtm-5, myrf-2, ncam-1, ncx-3, nlr-1, nrx-1, nsy-1, nurf-1, osg-1, osm-1, pkn-1, plx-1, plx-2, pop-1,
pqn-41, pqn-65, ptp-1, ptp-3, ptrn-1, R04E5.8, R09E10.5, rbc-1, rga-9, rig-1, sam-10, sax-3, sax-7, scd-1, sdc-3, sdn-1, set-16, set-19, shn-1, slo-1, sma-1, sma-9, snx-27, sop-2, sor-1,
spat-3, spc-1, src-1, ssl-1, sup-26, sup-37, syd-1, syd-2, syg-1, syg-2, T09B4.5, T26C12.3, tam-1, tbc-11, ten-1, tln-1, toca-1, toe-4, tol-1, top-2, trpp-9, tub-2, unc-10, unc-104, unc-119,
unc-2, unc-33, unc-40, unc-44, unc-5, unc-70, unc-73, unc-79, unc-84, vab-1, vab-15, vps-50, W03G11.4, wdfy-3, Y39G10AR.11, Y43F8C.3, Y50D7A.8, Y64G10A.7, Y73F8A.5, Y75B8A.6, zag-1, zfp-1, ZK287.1, zoo-1, ztf-6

Gene set: cell component morphology variant
